Relations of Homo sapiens CFC1 in curated interaction databases, through Pathway Commons

CFC1 interacts with ACAD11 (BioGRID) [PMID 33961781]; ADAM19 (BioGRID) [PMID 33961781]; ADAM9 (BioGRID) [PMID 33961781]; ADAMTS7 (BioGRID) [PMID 33961781]; AGRN (BioGRID) [PMID 33961781]; APLP2 (BioGRID) [PMID 33961781]; APP (BioGRID) [PMID 33961781]; ART5 (BioGRID) [PMID 33961781]; BMP1 (BioGRID) [PMID 33961781]; BMP4 (BioGRID) [PMID 33961781]; BMP8A (BioGRID) [PMID 33961781]; CELSR1 (BioGRID) [PMID 33961781]; CEMIP (BioGRID) [PMID 33961781]; CERCAM (BioGRID) [PMID 33961781]; CHRD (BioGRID) [PMID 33961781]; CHRNA5 (BioGRID) [PMID 33961781]; CILP2 (BioGRID) [PMID 33961781]; CLPTM1 (BioGRID) [PMID 33961781]; CLSTN3 (BioGRID) [PMID 33961781]; CNTNAP1 (BioGRID) [PMID 33961781]; CNTNAP3 (BioGRID) [PMID 33961781]; CNTNAP3B (BioGRID) [PMID 33961781]; COL18A1 (BioGRID) [PMID 33961781]; COL6A1 (BioGRID) [PMID 33961781]; COL6A2 (BioGRID) [PMID 33961781].
CFC1 interacts with CRELD2 (BioGRID) [PMID 33961781]; DGCR2 (BioGRID) [PMID 33961781]; DSC2 (BioGRID) [PMID 33961781]; EDEM2 (BioGRID) [PMID 33961781]; EDEM3 (BioGRID) [PMID 33961781]; EOGT (BioGRID) [PMID 33961781]; EXT2 (BioGRID) [PMID 33961781]; EXTL3 (BioGRID) [PMID 33961781]; FGFR3 (BioGRID) [PMID 33961781]; FGFR4 (BioGRID) [PMID 33961781]; FKBP10 (BioGRID) [PMID 33961781]; FRAS1 (BioGRID) [PMID 33961781]; FUT11 (BioGRID) [PMID 33961781]; GALNS (BioGRID) [PMID 33961781]; GALNT12 (BioGRID) [PMID 33961781]; GALNT18 (BioGRID) [PMID 33961781]; GDF15 (BioGRID) [PMID 33961781]; GLT8D1 (BioGRID) [PMID 33961781]; GPX8 (BioGRID) [PMID 33961781]; GUSB (BioGRID) [PMID 33961781]; HLA-F (BioGRID) [PMID 33961781]; HSPA13 (BioGRID) [PMID 33961781]; HYAL2 (BioGRID) [PMID 33961781]; IDUA (BioGRID) [PMID 33961781]; IL17RA (BioGRID) [PMID 33961781].
CFC1 interacts with ITGA2 (BioGRID) [PMID 33961781]; ITGA7 (BioGRID) [PMID 33961781]; KCMF1 (BioGRID) [PMID 33961781]; KREMEN2 (BioGRID) [PMID 33961781]; LAMA5 (BioGRID) [PMID 33961781]; LAMB1 (BioGRID) [PMID 33961781]; LAMB2 (BioGRID) [PMID 33961781]; LAMB3 (BioGRID) [PMID 33961781]; LAMC1 (BioGRID) [PMID 33961781]; LARGE2 (BioGRID) [PMID 33961781]; LMAN1 (BioGRID) [PMID 33961781]; LOXL2 (BioGRID) [PMID 33961781]; LRFN3 (BioGRID) [PMID 33961781]; LRIG2 (BioGRID) [PMID 33961781]; LRP5 (BioGRID) [PMID 33961781]; LRP6 (BioGRID) [PMID 33961781]; LTBP4 (BioGRID) [PMID 33961781]; MANBA (BioGRID) [PMID 33961781]; MEGF8 (BioGRID) [PMID 33961781]; METRNL (BioGRID) [PMID 33961781]; MGAT5 (BioGRID) [PMID 33961781]; MIA3 (BioGRID) [PMID 33961781]; NAGLU (BioGRID) [PMID 33961781]; NLGN2 (BioGRID) [PMID 33961781]; NOTCH1 (BioGRID) [PMID 33961781].
CFC1 interacts with NOTCH2 (BioGRID) [PMID 33961781]; OLFM2 (BioGRID) [PMID 33961781]; OXSR1 (BioGRID) [PMID 33961781]; P3H3 (BioGRID) [PMID 33961781]; P3H4 (BioGRID) [PMID 33961781]; P4HTM (BioGRID) [PMID 33961781]; PAM (BioGRID) [PMID 33961781]; PAPLN (BioGRID) [PMID 33961781]; PBXIP1 (BioGRID) [PMID 33961781]; PCSK5 (BioGRID) [PMID 33961781]; PCSK6 (BioGRID) [PMID 33961781]; PIGS (BioGRID) [PMID 33961781]; PIGT (BioGRID) [PMID 33961781]; PLAU (BioGRID) [PMID 33961781]; PLPBP (BioGRID) [PMID 33961781]; PLXNA1 (BioGRID) [PMID 33961781]; POGLUT1 (BioGRID) [PMID 33961781]; POTEF (BioGRID) [PMID 33961781]; PROS1 (BioGRID) [PMID 33961781]; PRSS8 (BioGRID) [PMID 33961781]; QSOX2 (BioGRID) [PMID 33961781]; RDH11 (BioGRID) [PMID 33961781]; SEL1L3 (BioGRID) [PMID 33961781]; SELENON (BioGRID) [PMID 33961781]; SEMA3B (BioGRID) [PMID 33961781].
CFC1 interacts with SEMA3C (BioGRID) [PMID 33961781]; SEMA4B (BioGRID) [PMID 33961781]; SEZ6L2 (BioGRID) [PMID 33961781]; SLCO1A2 (BioGRID) [PMID 33961781]; SORL1 (BioGRID) [PMID 33961781]; SPINT1 (BioGRID) [PMID 33961781]; ST14 (BioGRID) [PMID 33961781]; SUN2 (BioGRID) [PMID 33961781]; THBS1 (BioGRID) [PMID 33961781]; THSD4 (BioGRID) [PMID 33961781]; TMEM131 (BioGRID) [PMID 33961781]; TMEM43 (BioGRID) [PMID 33961781]; TMEM59 (BioGRID) [PMID 33961781]; TMEM67 (BioGRID) [PMID 33961781]; TMTC3 (BioGRID) [PMID 33961781]; TNFRSF6B (BioGRID) [PMID 33961781]; TOR1B (BioGRID) [PMID 33961781]; TOR3A (BioGRID) [PMID 33961781]; TTC13 (BioGRID) [PMID 33961781]; TTC17 (BioGRID) [PMID 33961781]; TXNDC11 (BioGRID) [PMID 33961781]; UBR1 (BioGRID) [PMID 33961781]; UBR2 (BioGRID) [PMID 33961781]; UBR4 (BioGRID) [PMID 26186194, 33961781]; UXS1 (BioGRID) [PMID 33961781].
CFC1 interacts with VWDE (BioGRID) [PMID 33961781].